Organism: Homo sapiens
Source: Rat Genome Database disease ontology annotations
Evidence codes: IAGP association of genotype and phenotype

Genes annotated directly (145):
- GRIA3 (glutamate ionotropic receptor AMPA type subunit 3): IAGP from ClinVar PMID:20716669
- DYNC1H1 (dynein cytoplasmic 1 heavy chain 1): IAGP from ClinVar PMID:25741868
- ARID1A (AT-rich interaction domain 1A): IAGP from ClinVar PMID:23097632
- AUTS2 (activator of transcription and developmental regulator AUTS2): IAGP from ClinVar PMID:25205402
- TCF20 (transcription factor 20): IAGP from ClinVar PMID:25741868
- ZC4H2 (zinc finger C4H2-type containing): IAGP from ClinVar PMID:25741868
- TRIO (trio Rho guanine nucleotide exchange factor): IAGP from ClinVar PMID:25741868
- COQ8A (coenzyme Q8A): IAGP from ClinVar PMID:25741868
- SIM1 (SIM bHLH transcription factor 1): IAGP from ClinVar PMID:25741868
- BRAF (B-Raf proto-oncogene, serine/threonine kinase): IAGP from ClinVar PMID:17704260
- LRPPRC (leucine rich pentatricopeptide repeat containing): IAGP from ClinVar PMID:25741868
- EVC (EvC ciliary complex subunit 1): IAGP from ClinVar PMID:25741868
- SPTAN1 (spectrin alpha, non-erythrocytic 1): IAGP from ClinVar PMID:25741868
- SCN1A (sodium voltage-gated channel alpha subunit 1): IAGP from ClinVar PMID:25741868
- SNRPB (small nuclear ribonucleoprotein polypeptides B and B1): IAGP from ClinVar PMID:25047197
- KCNV2 (potassium voltage-gated channel modifier subfamily V member 2): IAGP from ClinVar PMID:17896311
- NONO (non-POU domain containing octamer binding): IAGP from ClinVar PMID:25741868
- WDR45 (WD repeat domain 45): IAGP from ClinVar PMID:23176820
- FBN1 (fibrillin 1): IAGP from ClinVar PMID:11826022; IAGP from ClinVar PMID:16199547; IAGP from ClinVar PMID:16571647; 1 more
- NSD1 (nuclear receptor binding SET domain protein 1): IAGP from ClinVar; IAGP from ClinVar PMID:18414213; IAGP from ClinVar PMID:25741868
- SCN2A (sodium voltage-gated channel alpha subunit 2): IAGP from ClinVar PMID:25741868
- DDC (dopa decarboxylase): IAGP from ClinVar PMID:25001633
- MECP2 (methyl-CpG binding protein 2): IAGP from ClinVar PMID:11007980
- TPM3 (tropomyosin 3): IAGP from ClinVar PMID:25741868
- CACNA1A (calcium voltage-gated channel subunit alpha1 A): IAGP from ClinVar PMID:11439943
- NOTCH2 (notch receptor 2): IAGP from ClinVar PMID:25741868
- GLI3 (GLI family zinc finger 3): IAGP from ClinVar PMID:15739154
- HERC2 (HECT and RLD domain containing E3 ubiquitin protein ligase 2): IAGP from ClinVar PMID:25741868
- PAFAH1B1 (platelet activating factor acetylhydrolase 1b regulatory subunit 1): IAGP from ClinVar PMID:11115846
- DYNC2I1 (dynein 2 intermediate chain 1): IAGP from ClinVar PMID:25741868
- SF3B4 (splicing factor 3b subunit 4): IAGP from ClinVar PMID:22541558
- CFTR (CF transmembrane conductance regulator): IAGP from ClinVar PMID:11168024
- TRPM4 (transient receptor potential cation channel subfamily M member 4): IAGP from ClinVar PMID:21887725
- COL2A1 (collagen type II alpha 1 chain): IAGP from ClinVar PMID:10353778; IAGP from ClinVar PMID:15054848; IAGP from ClinVar PMID:15895462; 2 more
- SLC2A10 (solute carrier family 2 member 10): IAGP from ClinVar PMID:16550171; IAGP from ClinVar PMID:17935213
- GRIN1 (glutamate ionotropic receptor NMDA type subunit 1): IAGP from ClinVar PMID:25741868
- SGTA (small glutamine rich tetratricopeptide repeat co-chaperone alpha): IAGP from ClinVar PMID:25741868
- TNFRSF13B (TNF receptor superfamily member 13B): IAGP from ClinVar PMID:16007086
- IRF2BPL (interferon regulatory factor 2 binding protein like): IAGP from ClinVar PMID:25741868
- KMT2D (lysine methyltransferase 2D): IAGP from ClinVar; IAGP from ClinVar PMID:25741868
- FOXG1 (forkhead box G1): IAGP from ClinVar PMID:28492532
- CTSK (cathepsin K): IAGP from ClinVar PMID:10074491
- COMMD8 (COMM domain containing 8): IAGP from ClinVar PMID:25741868
- CHD2 (chromodomain helicase DNA binding protein 2): IAGP from ClinVar PMID:25741868
- BPTF (bromodomain PHD finger transcription factor): IAGP from ClinVar PMID:28942966
- TLK2 (tousled like kinase 2): IAGP from ClinVar PMID:25741868
- KLHL7 (kelch like family member 7): IAGP from ClinVar PMID:25741868; IAGP from ClinVar PMID:27392078
- EP300 (EP300 lysine acetyltransferase): IAGP from ClinVar PMID:25741868
- NBAS (NBAS subunit of NRZ tethering complex): IAGP from ClinVar PMID:25741868
- TUBA1A (tubulin alpha 1a): IAGP from ClinVar PMID:20466733
- THOC6 (THO complex subunit 6): IAGP from ClinVar PMID:18414213; IAGP from ClinVar PMID:25741868
- C2CD3 (C2 domain containing 3 centriole elongation regulator): IAGP from ClinVar PMID:25741868
- MAGEL2 (MAGE family member L2): IAGP from ClinVar; IAGP from ClinVar PMID:25473036; IAGP from ClinVar PMID:25741868
- PITX2 (paired like homeodomain 2): IAGP from ClinVar PMID:28492532
- NIPBL (NIPBL cohesin loading factor): IAGP from ClinVar PMID:15146185; IAGP from ClinVar PMID:15318302
- CHD4 (chromodomain helicase DNA binding protein 4): IAGP from ClinVar PMID:25741868
- PSMC5 (proteasome 26S subunit, ATPase 5): IAGP from ClinVar PMID:25741868
- RLIM (ring finger protein, LIM domain interacting): IAGP from ClinVar PMID:25741868
- ATP13A2 (ATPase cation transporting 13A2): IAGP from ClinVar PMID:25741868
- TYR (tyrosinase): IAGP from ClinVar PMID:13680365
- TP63 (tumor protein p63): IAGP from ClinVar PMID:10535733
- SATB2 (SATB homeobox 2): IAGP from ClinVar PMID:23788249; IAGP from ClinVar PMID:25741868
- COL4A5 (collagen type IV alpha 5 chain): IAGP from ClinVar PMID:12028435
- UBE3B (ubiquitin protein ligase E3B): IAGP from ClinVar PMID:25741868
- ZEB2 (zinc finger E-box binding homeobox 2): IAGP from ClinVar PMID:25741868
- BMPR2 (bone morphogenetic protein receptor type 2): IAGP from ClinVar PMID:18321866
- PIGA (phosphatidylinositol glycan anchor biosynthesis class A): IAGP from ClinVar PMID:25741868
- NOG (noggin): IAGP PMID:20645637
- MAFB (MAF bZIP transcription factor B): IAGP from ClinVar PMID:25741868
- RAB5C (RAB5C, member RAS oncogene family): IAGP from ClinVar PMID:25741868
- CACNA1E (calcium voltage-gated channel subunit alpha1 E): IAGP from ClinVar PMID:17660294
- SOX11 (SRY-box transcription factor 11): IAGP from ClinVar PMID:25741868
- POGZ (pogo transposable element derived with ZNF domain): IAGP from ClinVar PMID:25741868
- SOS1 (SOS Ras/Rac guanine nucleotide exchange factor 1): IAGP from ClinVar PMID:17143285
- ARID1B (AT-rich interaction domain 1B): IAGP from ClinVar PMID:10361086; IAGP from ClinVar PMID:25741868
- KAT6A (lysine acetyltransferase 6A): IAGP from ClinVar; IAGP from ClinVar PMID:17374998
- HUWE1 (HECT, UBA and WWE domain containing E3 ubiquitin protein ligase 1): IAGP from ClinVar PMID:25741868
- TUBB2B (tubulin beta 2B class IIb): IAGP from ClinVar PMID:22591407
- DHCR24 (24-dehydrocholesterol reductase): IAGP from ClinVar PMID:25741868
- HCFC1 (host cell factor C1): IAGP from ClinVar PMID:28492532
- ZFX (zinc finger protein X-linked): IAGP from ClinVar PMID:25741868
- SKI (SKI proto-oncogene): IAGP from ClinVar PMID:19114989
- FGFR1 (fibroblast growth factor receptor 1): IAGP from ClinVar PMID:10861678
- MYMK (myomaker, myoblast fusion factor): IAGP from ClinVar PMID:25741868
- POLD1 (DNA polymerase delta 1, catalytic subunit): IAGP from ClinVar PMID:25741868
- LRP2 (LDL receptor related protein 2): IAGP from ClinVar PMID:25158045
- KMT2A (lysine methyltransferase 2A): IAGP from ClinVar PMID:28492532
- SAMD9 (sterile alpha motif domain containing 9): IAGP from ClinVar PMID:25741868
- CREBBP (CREB binding lysine acetyltransferase): IAGP from ClinVar; IAGP from ClinVar PMID:18414213; IAGP from ClinVar PMID:25741868
- COL1A1 (collagen type I alpha 1 chain): IAGP from ClinVar PMID:25741868
- COL11A1 (collagen type XI alpha 1 chain): IAGP from ClinVar PMID:25741868
- ERCC6 (ERCC excision repair 6, chromatin remodeling factor): IAGP from ClinVar PMID:18628313
- FGFR2 (fibroblast growth factor receptor 2): IAGP from ClinVar PMID:12884424
- DDX3X (DEAD-box helicase 3 X-linked): IAGP from ClinVar; IAGP from ClinVar PMID:22722829; IAGP from ClinVar PMID:25741868
- RAD21 (RAD21 cohesin complex component): IAGP from ClinVar PMID:25741868
- COL3A1 (collagen type III alpha 1 chain): IAGP from ClinVar PMID:19344236
- NFKB2 (nuclear factor kappa B subunit 2): IAGP from ClinVar PMID:25741868
- CHD7 (chromodomain helicase DNA binding protein 7): IAGP from ClinVar PMID:17684005; IAGP from ClinVar PMID:25741868
- CIT (citron rho-interacting serine/threonine kinase): IAGP from ClinVar PMID:25741868
- CITED2 (Cbp/p300 interacting transactivator with ED-rich tail 2): IAGP from ClinVar PMID:25741868
- INPP5E (inositol polyphosphate-5-phosphatase E): IAGP from ClinVar PMID:15786477
- EFTUD2 (elongation factor Tu GTP binding domain containing 2): IAGP from ClinVar PMID:25741868
- FOXP1 (forkhead box P1): IAGP from ClinVar PMID:28492532
- PIEZO2 (piezo type mechanosensitive ion channel component 2): IAGP from ClinVar PMID:25741868
- FLNA (filamin A): IAGP from ClinVar; IAGP from ClinVar PMID:25741868; IAGP from ClinVar PMID:26404489
- RYBP (RING1 and YY1 binding protein): IAGP from ClinVar PMID:25741868
- TTN (titin): IAGP from ClinVar PMID:17576681; IAGP from ClinVar PMID:25741868
- PHF6 (PHD finger protein 6): IAGP from ClinVar PMID:12415272
- MED12 (mediator complex subunit 12): IAGP from ClinVar PMID:25741868
- ABCC9 (ATP binding cassette subfamily C member 9): IAGP from ClinVar PMID:22608503
- DYNC2H1 (dynein cytoplasmic 2 heavy chain 1): IAGP from ClinVar PMID:25741868
- TGDS (TDP-glucose 4,6-dehydratase): IAGP from ClinVar PMID:25480037
- PUF60 (poly(U) binding splicing factor 60): IAGP from ClinVar PMID:18059478; IAGP from ClinVar PMID:25741868
- NUF2 (NUF2 component of NDC80 kinetochore complex): IAGP from ClinVar PMID:25741868
- ARX (aristaless related homeobox): IAGP from ClinVar PMID:25741868
- DYRK1A (dual specificity tyrosine phosphorylation regulated kinase 1A): IAGP from ClinVar; IAGP from ClinVar PMID:25741868
- NPC1 (NPC intracellular cholesterol transporter 1): IAGP from ClinVar PMID:28492532
- H1-4 (H1.4 linker histone, cluster member): IAGP from ClinVar PMID:23945933
- LEMD2 (LEM domain nuclear envelope protein 2): IAGP from ClinVar PMID:25741868
- RPS6KA3 (ribosomal protein S6 kinase A3): IAGP from ClinVar PMID:16199547; IAGP from ClinVar PMID:25741868
- TCOF1 (treacle ribosome biogenesis factor 1): IAGP from ClinVar PMID:28492532
- PUS7 (pseudouridine synthase 7): IAGP from ClinVar PMID:25741868
- ALG8 (ALG8 alpha-1,3-glucosyltransferase): IAGP from ClinVar PMID:23806237
- TRAF7 (TNF receptor associated factor 7): IAGP from ClinVar PMID:25741868
- CEP120 (centrosomal protein 120): IAGP from ClinVar PMID:25251415; IAGP from ClinVar PMID:25741868
- SBDS (SBDS ribosome maturation factor): IAGP from ClinVar PMID:12496757
- MAP3K7 (mitogen-activated protein kinase kinase kinase 7): IAGP from ClinVar PMID:25741868
- KCNT1 (potassium sodium-activated channel subfamily T member 1): IAGP from ClinVar PMID:25741868
- WDR44 (WD repeat domain 44): IAGP from ClinVar PMID:25741868
- FAT4 (FAT atypical cadherin 4): IAGP from ClinVar PMID:25741868
- SOX9 (SRY-box transcription factor 9): IAGP from ClinVar PMID:25741868
- FLNB (filamin B): IAGP from ClinVar PMID:16752402
- NUP188 (nucleoporin 188): IAGP from ClinVar PMID:25741868
- PGAP2 (post-GPI attachment to proteins 2): IAGP from ClinVar PMID:25741868
- NFIB (nuclear factor I B): IAGP from ClinVar PMID:25741868
- PLCB4 (phospholipase C beta 4): IAGP from ClinVar PMID:25741868
- MYH6 (myosin heavy chain 6): IAGP from ClinVar PMID:25741868
- SLC25A1 (solute carrier family 25 member 1): IAGP from ClinVar PMID:23393310; IAGP from ClinVar PMID:25741868
- APC (APC regulator of Wnt signaling pathway): IAGP from ClinVar PMID:17963004
- METTL23 (methyltransferase 23, arginine): IAGP from ClinVar; IAGP from ClinVar PMID:25741868
- ASXL1 (ASXL transcriptional regulator 1): IAGP from ClinVar PMID:25741868
- CDK13 (cyclin dependent kinase 13): IAGP from ClinVar PMID:25741868
- ERCC2 (ERCC excision repair 2, TFIIH core complex helicase subunit): IAGP from ClinVar PMID:25741868
- KYNU (kynureninase): IAGP from ClinVar PMID:25741868
- ASXL3 (ASXL transcriptional regulator 3): IAGP from ClinVar; IAGP from ClinVar PMID:25741868

Genes annotated directly: IAGP from ClinVar (19):
CTCF, KCNK9, ANKRD11, AHDC1, SMARCC2, PCNT, DEAF1, CBL, MTO1, CEP63, NMNAT2, MED13L, HDAC8, NFIX, BAZ2B, BRPF1, SMC1A, CASK, UNC80

Further genes annotated to more specific terms (36):
INTS1 SMARCE1 PDCD10 CCM2 DONSON SOX4 GINS3 GMNN CDC6 BICRA MCM5 KDM8 MCM3 SMARCD1 FBXW4 PLIN4 BMP5 ORC6 ORC1 ARSL CDC45 DHODH ORC4 SZT2 CDT1
SMARCA4 GIGYF1 IGBP1 ARID2 FIG4 SMARCB1 MANF SMARCA2 MCM7 VAC14 DPF2

Disease: Micrognathism
Abnormally small jaw.
Identifier: DOID:9005616
Synonyms: Congenital Micrognathia; Congenital Micrognathism; Mandibular Micrognathia; Mandibular Micrognathism; Micrognathia
Parent terms: is a Jaw Abnormalities
Child terms with annotated genes: Meier-Gorlin syndrome (15); Yunis-Varon syndrome (2); cerebral cavernous malformation 2 (1); cerebral cavernous malformation 3 (1); corpus callosum agenesis-intellectual disability-coloboma-micrognathia syndrome (1); split hand-foot malformation 3 (1); cerebrocostomandibular syndrome (2); postaxial acrofacial dysostosis (1); Coffin-Siris syndrome (18)
